DisGeNET Gene-Disease Associations
Organism: Homo sapiens
Source: Harmonizome
Gene-disease associations sourced from curated repositories, GWAS catalogues, animal models and the scientific literature

B3GLCT, NDP (Anterior Chamber Synechiae)
TP53 (Neural Tube--Abnormalities)
BHLHA9 (Hand Monodactyly)
NKX2-1 (Abnormal Drinking Behavior; Abnormal consumption of fluids with excessive or insufficient consumption of fluid or any other abnormal pattern of fluid consumption. (Human Phenotype Ontology, HP_0030082))
ATP2A1, CAPN1, EIF4EBP1, PRKAA1, PRKAA2, PRKAB1 (Alcohol Myopathy)
ALAD, CPOX, GSTK1, HMBS, PPOX, SLCO6A1 (Porphobilinogen Synthase Deficiency)
BMPR1B, GDF5, NKX3-2, RAB23 (Pseudoepiphyses)
VDR (Lumbar Spine Degeneration)
EGFR, NTRK1, TPM3 (Fibrous Hamartoma Of Infancy)
POP1 (Anauxetic Dysplasia; OMIM mapping confirmed by DO. [SN]. (Human Disease Ontology, DOID_0050640))
GHR (Laron Syndrome With Elevated Serum Gh-Binding Protein)
FLNA (Heterotopia, Periventricular, Ehlers-Danlos Variant)
DMP1, ENPP1, LMNA, PTH1R, TNFRSF11A, ZMPSTE24 (Abnormal Trabecular Bone Morphology; Abnormal structure or form of trabecular bone. (Human Phenotype Ontology, HP_0100671))
CYP19A1, LEP (Vaginal Septum; a longitudinal or transverse congenital partition within the muscular canal extending from outside of the body to the cervix; usually caused by incomplete fusion of the Mullerian ducts in embryogenesis (Mammalian Phenotype Ontology, MP_0009708))
FLNA (Subependymal Nodular Heterotopia)
IFNA1, MEN1, MSH2, SMUG1, SST, VIP (Vipoma)
UMOD (Kidney Replacement Disorder)
FXYD1, PPARGC1A, RPS6 (Muscle Hypoxia)
IL2RA, ISG20, MEFV, NLRP3, TNF, TNFRSF1A (Periodic Syndrome; disease cluster belonging to disease group other (Genetic Association Database))
CD6, CXCR4, KMT2A, SLC29A2 (Chromosome 6, Monosomy 6Q)
ATL1 (Penetrating Foot Ulcers)
BRAF, ELF5, PAX2 (Borderline Epithelial Tumor Of Ovary)
AQP3, CFTR, FGF19, XPR1 (Bile Acid Diarrhea)
MLH1 (Mutation-Negative Lynch Syndrome)
OCLN, USP18 (Baraitser Brett Piesowicz Syndrome)
ADAMTS2 (Gingival Hyperkeratosis; Hyperkeratosis of the gingiva. (Human Phenotype Ontology, HP_0000222))
CD40, ICOS, IFNG (Cd40 Ligand Deficiency; A combined T cell and B cell immunodeficiency that is a X-linked immunodeficiency with hyperimmunoglobulin M (XHIM) affecting isotype switching and is caused by the absence of CD40 ligand which is normally expressed on activated CD4+ T cells. Individuals with this mutation are unable to switch from IgM to IgG, IgA and IgE. (Human Disease Ontology, DOID_0060022))
CD274 (Refractory Kaposi Sarcoma)
FLG (Exercise Anaphylaxis)
CCKBR, GAST (Small Intestinal Neuroendocrine Carcinoma)
